# PMC4414306 F7

Organism: Homo sapiens
Source: Enrichr library PFOCR Pathways 2023
Set type: genes read from a pathway figure of a published paper
Resource: https://pfocr.wikipathways.org/

Genes (17):
AOX1, EN1, GHR, GSTO1, HMOX1, KEAP1, MAF, MAFF, MSMO1, NFE2L2, OSTN, PKIA, PPIB, PSAT1, RYR3, TBXAS1, TXN

Study: PMC4414306
